kinetochore adaptor activity
Nakaseomyces glabratus CBS 138, Gene Ontology annotations

The binding activity of a protein that brings the kinetochore and another molecule into contact, permitting those molecules to function in a coordinated way.

Identifier: GO:0140483
Parent terms: is a protein-macromolecule adaptor activity
Aspect: molecular function
Evidence codes: IEA electronic annotation

Genes annotated directly (1):
- CAGL0D02684g: enables, IEA
